Gene list: Patatin-like phospholipase domain
Species: Homo sapiens
Database: Enrichr library InterPro Domains 2019
Set type: genes whose proteins contain a domain or belong to a family
Resource: https://www.ebi.ac.uk/interpro/

Genes (9):
PLA2G6, PNPLA1, PNPLA2, PNPLA3, PNPLA4, PNPLA5, PNPLA6, PNPLA7, PNPLA8
